19112514-tableS1
Homo sapiens, Harmonizome dataset GeneSigDB Published Gene Signatures

Study: PMID:19112514
Link: http://genesigdb.org/genesigdb/signaturedetail.jsp?signatureId=19112514-tableS1
Set type: PubMedID
Association: gene-PubMedID associations by PubMedID of publication reporting gene signature
Measurement: association by data aggregation

Genes (33):
MMP3, AURKC, TP53, NOS3, EDN1, FGF2, NRP1, IL6, EPHB2, EPOR, PLAUR, MMP7, EGF, FLT1, CXCL12, ETS1, BRCA2, CXCL1, TIMP1, EDNRB, CXCL8, ROBO1, PLAU, EDNRA, ID1,
TGFB1, EPHB4, PDGFRB, EFNB2, VEGFB, PDGFRA, CD34, KLK6
